# Spontaneous pneumothorax familial type

Organism: Homo sapiens
Source: Enrichr library Rare Diseases AutoRIF ARCHS4 Predictions
Set type: genes associated with a disease
Resource: https://amp.pharm.mssm.edu/geneshot/

Genes (200):
CAST NFE2L1 HIVEP2 CAVIN1 FNDC3B ATP11B TNIP1 AGPAT3 CHD3 SNX19 AHNAK EXT1 IL13RA1 CPD MAP3K3 VASP BLTP1 JCAD DDX17 BLTP2 SUPT6H IGF2R PPP1R9B KHNYN ZFP91
GALNT10 ATP2B4 ITPRIPL2 SLC12A4 DNAJC13 LAMB1 SUN2 KIF13A NOTCH2 TRAPPC10 ITGAV BACH1 NID1 SAMD4A SETD7 MINK1 SEC61A1 CFLAR EPG5 NDST1 ZFYVE26 ANKRD52 FLNA TNS3 JAK1
LAMC1 COL5A1 PACS1 USP24 GNS MED13L MICAL2 UGGT1 TGOLN2 HTT ARHGEF11 FOSL2 TRIO WDR1 MPRIP GNAI2 COL5A2 CHPF2 ARHGEF12 HUWE1 PACSIN2 KDM5C SP1 TLR4 ISY1-RAB43
FMNL3 NEK7 SNX18 TAOK2 ATRN AFF4 DYNC1H1 CTNND1 TLN1 PICALM CDC50A TMEM131 RNF213 CTDSP2 LASP1 HDLBP LAMP1 ELF4 C6orf89 GNG12 SH3PXD2A SKI ATP13A3 PBX2 SPTBN1
ECE1 RIC1 KCTD12 TRIP12 PALM2AKAP2 MMP14 TEP1 ADAM9 MYOF CHST15 ESYT2 CAPN2 ARHGEF2 TNS1 STAT3 APOL6 ANO6 GPR107 FBN1 ACTN1 CMTR1 COL16A1 AKAP13 TMBIM1 ADD1
FLII DENND5A TIMP2 TRIM25 TBC1D2B ZC3H7B TFE3 ACSL1 RNF169 IQGAP1 ANXA6 HEG1 STRN SBNO2 LRP10 RAB5B ACTR2 ITGB1 MYO9B KIRREL1 LRP1 ERBIN OSMR KDM2A ARHGAP31
HIPK3 N4BP1 ANXA11 WDFY3 ARAP1 MYH9 PRKACA PTPRJ LPP DNM2 H6PD C1S SLK ZDHHC5 VPS13D GBF1 ZSWIM8 MAPKAPK2 DDR2 ATXN7L3 IL6ST TMEM127 ZNFX1 BMPR2 PLEKHM2
STAT6 RAPGEF1 NIBAN1 FURIN MGAT1 ANTXR2 OGFRL1 PPP1R18 KLF13 WDR26 FAM120A WNK1 LAMB2 CDC42BPB TPM4 FSTL1 UBR4 SPTAN1 UTRN RALGAPB TACC1 EHBP1L1 SIRPA MACF1 PCNX1
